Plasmacytoid dentritic cells, Blood
Mus musculus, singleCellBase

Papers: IKAP-Identifying K mAjor cell Population groups in single-cell RNA-sequencing analysis
Tissue: Blood

Markers, PMID 31574155 (1):
- LILRA4
